dolichyl-diphosphooligosaccharide biosynthesis
Homo sapiens, Harmonizome dataset HumanCyc Pathways

Link: http://humancyc.org/HUMAN/NEW-IMAGE?type=PATHWAY&object=MANNOSYL-CHITO-DOLICHOL-BIOSYNTHESIS
Set type: pathway
Association: protein-pathway associations from curated pathways
Measurement: association by literature curation

Genes (9):
- ALG3 (ALG3 alpha-1,3- mannosyltransferase)
- ALG8 (ALG8 alpha-1,3-glucosyltransferase)
- ALG5 (ALG5 dolichyl-phosphate beta-glucosyltransferase)
- DPM3 (dolichyl-phosphate mannosyltransferase subunit 3, regulatory)
- ALG1 (ALG1 chitobiosyldiphosphodolichol beta-mannosyltransferase)
- DPAGT1 (dolichyl-phosphate N-acetylglucosaminephosphotransferase 1)
- ALG6 (ALG6 alpha-1,3-glucosyltransferase)
- DPM1 (dolichyl-phosphate mannosyltransferase subunit 1, catalytic)
- ALG13 (ALG13 UDP-N-acetylglucosaminyltransferase subunit)
